Organism: Mus musculus
Source: Enrichr library MGI Mammalian Phenotype Level 4 2024
Set type: genes associated with a phenotype
Resource: http://www.informatics.jax.org/

Genes (9):
- Bglap (bone gamma carboxyglutamate protein)
- Cacna1d (calcium channel, voltage-dependent, L type, alpha 1D subunit)
- Dach1 (dachshund family transcription factor 1)
- Hhip (Hedgehog-interacting protein)
- Hipk3 (homeodomain interacting protein kinase 3)
- Mapk14 (mitogen-activated protein kinase 14)
- Ppm1d (protein phosphatase 1D magnesium-dependent, delta isoform)
- Pttg1 (pituitary tumor-transforming gene 1)
- Sgpp2 (sphingosine-1-phosphate phosphatase 2)

Gene list: Decreased Pancreatic Beta Cell Proliferation MP:0011820
